# negative regulation of lipopolysaccharide-mediated signaling pathway

Organism: Homo sapiens
Source: Harmonizome dataset GO Biological Process Annotations
Set type: biological process
Association: gene-biological process associations from curated gene annotations
Measurement: association by literature curation

Any process that stops, prevents, or reduces the frequency, rate or extent of signaling in response to detection of lipopolysaccharide. (Gene Ontology, GO_0031665)

Genes (9):
CACTIN, LTF, PRDM1, SIGIRR, TNFAIP3, DEFB114, NFKBIL1, TRIB1, ACOD1

Link: http://amigo.geneontology.org/amigo/term/GO:0031665
